Organism: Homo sapiens
Source: DGIdb

Targets (16):
- SCN8A (sodium voltage-gated channel alpha subunit 8): blocker; ChEMBL
- GMNN (geminin DNA replication inhibitor): DTC
- SCN9A (sodium voltage-gated channel alpha subunit 9): blocker; ChEMBL
- SCN1A (sodium voltage-gated channel alpha subunit 1): blocker; ChEMBL
- SCN10A (sodium voltage-gated channel alpha subunit 10): blocker; ChEMBL
- SCN4A (sodium voltage-gated channel alpha subunit 4): blocker; ChEMBL
- EHMT2 (euchromatic histone lysine methyltransferase 2): DTC
- SCN11A (sodium voltage-gated channel alpha subunit 11): blocker; ChEMBL
- AR (androgen receptor): DTC
- SCN2A (sodium voltage-gated channel alpha subunit 2): blocker; ChEMBL
- SCN7A (sodium voltage-gated channel alpha subunit 7): blocker; ChEMBL
- VDR (vitamin D receptor): DTC
- SCN5A (sodium voltage-gated channel alpha subunit 5): blocker; ChEMBL
- SCN3A (sodium voltage-gated channel alpha subunit 3): blocker; ChEMBL
- ALDH1A1 (aldehyde dehydrogenase 1 family member A1): DTC
- THRB (thyroid hormone receptor beta): DTC

Compound: DYCLONINE HYDROCHLORIDE
